Organism: Candida albicans SC5314
Source: Gene Ontology annotations
Aspect: biological process
Evidence codes: IBA biological aspect of ancestor; IEA electronic annotation

Genes annotated directly: acts upstream of or within, IEA (12):
CAALFM_C104790WA, CAALFM_C104990CA, CAALFM_C111280WA, CAALFM_C206790WA, CAALFM_C401280CA, CAALFM_C501310WA, DBR1, HUB1, ISY1, MUD2, PRP3, PRP40

Genes annotated directly: involved in, IBA (7):
- CAALFM_C112630CA (U2-type spliceosomal complex subunit)
- CAALFM_C300100WA
- CAALFM_C403150WA (mRNA-binding U2 snRNP complex subunit)
- MSL5
- PRP8 (U4/U6-U5 snRNP complex subunit)
- SLU7
- SNU66

Further genes annotated to more specific terms (5):
C2_04070C_A, CR_00500C_A, CR_03190C_A, PRP39, PRP42

GO term: mRNA cis splicing, via spliceosome
The joining together, after removal of an intervening sequence composed of one or more introns, of two segments of the same RNA molecule via spliceosomal catalysis to produce an mRNA composed only of exon sequences that all came from the same primary transcript.
Identifier: GO:0045292
Synonyms: nuclear mRNA cis splicing, via spliceosome
Parent terms: is a mRNA splicing, via spliceosome
Child terms with annotated genes: mRNA 5'-splice site recognition (5)
